16510604-Table3
Homo sapiens, Harmonizome dataset GeneSigDB Published Gene Signatures

Study: PMID:16510604
Link: http://genesigdb.org/genesigdb/signaturedetail.jsp?signatureId=16510604-Table3
Set type: PubMedID
Association: gene-PubMedID associations by PubMedID of publication reporting gene signature
Measurement: association by data aggregation

Genes (75):
ACTR2, AKR1C1, AKR1C2, AKR1C3, APOE, AR, ASPN, ATM, CCNB1, CDC20, CDH11, CDKN3, CENPF, CHN1, CKS2, COL11A1, COL1A1, COL1A2, COL3A1, COL4A1, COL5A1, COL5A2, COL6A3, CTSK, DCN,
DDIT4, DPT, E2F3, EIF2S3, ENPP2, EZH2, FBN1, FN1, GPNMB, HOXC6, HPRT1, HSPA1B, IBSP, IFI30, KIF20A, KIF4A, KPNA2, LAMA4, LAMB1, LAMC1, LAPTM5, LRRC15, LUM, MAP4K4, MELK,
MMP9, MRC1, NEK2, NNMT, NRIP3, OLFML2B, OLFML3, OMD, PHTF2, PLOD2, PLS3, POSTN, PTTG1, RAB31, SDC2, SPARC, SPP1, SULF1, THBS2, TNFAIP6, TOP2A, TRA2A, UGT2B15, WNT5A, ZWINT
